Cystathionine gamma-lyase (CTH)
Therapeutic Target Database, patented-recorded target

Gene: CTH
Synonyms: Gamma-cystathionase; Cysteine-protein sulfhydrase
EC number: EC 4.4.1.1
Function: Catalyzes the last step in the trans-sulfuration pathway from methionine to cysteine. Has broad substrate specificity. Converts cystathionine to cysteine, ammonia and 2-oxobutanoate. Converts two cysteine molecules to lanthionine and hydrogen sulfide. Can also accept homocysteine as substrate. Specificity depends on the levels of the endogenous substrates. Generates the endogenous signaling molecule hydrogen sulfide (H2S), and so contributes to the regulation of blood pressure. Acts as a cysteine-protein sulfhydrase by mediating sulfhydration of target proteins: sulfhydration consists of converting -SH groups into -SSH on specific cysteine residues of target proteins such as GAPDH, PTPN1 and NF-kappa-B subunit RELA, thereby regulating their function.

Drugs by highest clinical status
Patented: AKOS003197197 (inhibitor); Hydrazinoacetic acid (inhibitor); 5-Hydrazino-1H-tetrazole (inhibitor)
Investigative: propargylglycine (inhibitor)
